Organism: Homo sapiens
Source: ChEA3 tissue library, brain
Content: genes co-expressed with the factor in samples of this tissue

Co-expressed genes (300):
RRM2P4, OR7E115P, RP11-752P2.2, RASAL2, SRPK1, PKMP1, LST1, RP11-447H19.3, AP000436.4, SLC25A51P2, ZNF603P, AC017028.1, HMGN2P31, KCNK10, CD300E, PKNOX2, RP11-210N13.1, HLA-V, KRTAP5-1, GPS2P2, MUC6, ANKRD30BL, GLDC, CCDC134, RPL9P16,
TUBAP1, MFAP1P1, AC007163.1, ACOT11, ZNF250, ATXN3, DIPK1C, RP1-130L23.1, GSTO2, AC006026.1, AC243945.1, TNRC18P1, TMEM252, RP11-216M21.1, SCB-64M4.1, AC055733.1, OR56B2, AC098592.7, CTD-2301A4.1, ACTBP8, PCMTD1P1, PIP, IGKV2D-28, AC016142.1, AC104981.1,
AL133335.1, RP11-536C10.3, POLR1A, NINL, AC026369.1, DIS3L, RP11-508N22.11, RP1-172B20.6, MRPS18CP4, SBF1P1, KYNU, RP11-175B9.2, RP11-323A7.1, SNX18P4, SERPINB4, POTEG, GOLGA8A, PDCD6IPP2, AC007326.1, KLRD1, RP13-36G14.3, IMPDH1P11, C1QTNF2, AL596220.1, VPS8,
LILRB4, YIPF7, RP11-146D12.6, RP11-327I22.3, FAM228B, XAF1, OR5M12P, ZFHX3, PCNT, BDP1, CCDC125, TBC1D15, AC130360.8, SLC22A8, AP000438.4, LRRK1, CTD-2146O16.1, PLEKHA5, ERBB2, AL137860.1, USP17L2, USP17L24, USP17L25, USP17L26, AC066615.1,
ACTG1P14, AC109829.2, CHD5, HAUS6P2, RP11-259P15.3, RP11-364P2.2, AC008810.1, AL135745.1, COPS8P2, SZT2, ARHGAP15, FAM153B, SLC25A31, RP11-526A4.1, ZDHHC11B, CPLANE1, RPSAP73, KIF28P, RP5-926E3.1, PTCH2, RP11-200A13.2, SLC22A24, GLDCP1, C4BPB, USP17L11,
FAM13A, HNRNPA1P76, RP11-425D10.1, USP17L7, RP11-692N5.2, RP11-434C1.5, SLC25A52, RP11-761B3.1, NOPCHAP1, SPMIP5, KIAA1328, TEX101, BNIP3P35, RP11-11N6.1, ADGRF1, KRT8P31, PLD2, SOX5, LOXHD1, WTIP, AC007390.4, RP11-652G5.2, SCGB3A2, ZBBX, YJEFN3,
ABO, AC006427.2, CSPG4P12, RPS15AP12, GAPDHP40, RP1, SLC25A3P2, RP4-580O19.2, MTCYBP29, TMEM212, CATSPER2, AC008072.1, CCDC57, FBXO15, TMEM176A, IGFL4, C10orf120, PRB2, SPDYE15, MTUS2, MUC3A, STAG3L3, SIAE, YLPM1, FAM153A,
MTND6P6, GOLGA6L5P, FAM241A, HSD17B2, HHLA1, RP1-253B10.2, NPIPA7, AL023806.1, YWHAEP7, SUMO2P8, RP11-118G23.4, TPH2, SFT2D2, ZNF471, ABCA9, HTN1, POU2AF1, FRK, GRM7, RPSAP28, MYOZ3, BLZF1, ZNF19, INTU, NPIPB5,
WWC2, ADAM32, CCBE1, MYLK3, ZC3H11D, IGSF9B, H2AZP4, SPTLC3, RP11-252A24.8, RP11-185J20.2, ERVW-1, ELMO2, DNAH1, AC007875.2, TIGD1, GADL1, B4GALNT2, CCDC144BP, RP11-10G15.4, AC009299.4, RP11-452D2.2, REL, CFLAR, RP11-307A17.2, BCAP31P2,
R3HDM1, UPF2, DUX4, CIRSR, CYB5R4, WBP4, VN1R2, LUC7L3, AF146191.1, CCDC30, PPP1R21, HNRNPA1P54, RAB27A, COL24A1, ATP5F1CP1, HYDIN2, RPSAP45, ODF2L, ATAD5, RARRES2P4, ACTG1P24, RTN3P1, JAKMIP3, TCAF2, KCNE4,
CCDC180, RPAP2, RP11-455G16.1, POLR2J3, FSIP2, MANEA, SERPINA11, SMLR1, FLRT2, LCN15, DGKA, RP11-226L15.1, RGPD5, MIPOL1, RBPMS2P1, AC018442.1, AC013470.8, TRPS1, BMS1P17, AC068134.10, INO80C, ACSF3, RP11-12A20.7, RIC3, CACNA1C,
AC079753.4, ANKRD62, TAC4, CH17-431G21.1, MTND2P11, VPS50, EFCAB5, AL645728.1, RP11-967K21.2, RP11-322A17.3, SPATA6L, SPCS2P1, PTPN6, TOP3A, MTRFR, SUCLA2P2, FUT6, ABCA6, SLFN12L, ANKEF1, RP11-391L3.5, HELB, TAF9BP1, HERC2P9, ZNF814

Transcription factor: TCF21 (transcription factor 21)
